Organism: Homo sapiens
Source: miEAA, miRPathDB GO Biological process mature

microRNAs (5):
- hsa-let-7e-3p
- hsa-miR-149-5p
- hsa-miR-193b-3p
- hsa-miR-30a-5p
- hsa-miR-615-3p

microRNA set: nucleotide-excision repair
